# SOX10 (SRY-box transcription factor 10)

Organism: Homo sapiens
Source: ChEA3 tissue library, adipose
Content: genes co-expressed with the factor in samples of this tissue

Co-expressed genes (300):
AC136616.1, RP11-12A20.7, SLC26A9, TMPRSS13, KASH5, ATP2B3, APOA2, AC005014.5, SOX14, UNC5A, HLA-V, RP3-393P12.1, DRC5, EXOC3L4, MYT1, WNT7A, SLC34A2, MUC15, LGI3, PLEKHB1, DDX10P2, WASF4P, POU3F2, TREML2, EGR3,
NTRK1, PAX4, GK2, PRKAR1AP1, PRMT8, FAR1P1, RP11-814E24.1, RP11-457K10.2, CHD5, RP11-23F23.3, AC009506.2, CR1L, KCTD9P5, PHB1P10, ENSAP1, EIF4EP5, RP11-553L6.3, ASCL1, CLIC1P1, KRT8P10, USP8P1, HNRNPA1P74, VDAC3P1, RP1-232L22__B.1, RP11-438O11.1,
MTHFD2P7, SLC4A5, PTPN2P2, RP11-697N18.1, CTC-260E6.2, TGIF1P1, POLR2MP1, GNAO1, AC073109.2, NIFKP6, ELL2P1, PPP2R2DP1, RP11-613H2.2, ACTG1P9, UBBP3, PKLR, MC2R, HSPE1P4, CLIC4P3, RASGEF1A, SEPHS2P1, RP11-775J23.2, SUCLG2P2, API5P2, HPRT1P2,
RP11-73B8.2, DNAH3, TUBB4AP1, NPM1P8, SERBP1P3, TESMIN, MKRN4P, RANP8, POTEKP, HMGA1P6, PSMC1P8, KRT18P29, FAM8A3P, PKMP2, AC007395.4, PSMA6P1, EIF1P7, RIOK3P1, RP11-451J24.1, CSNK1A1L, CTD-2620I22.2, NUCLEOLINP2, BLOC1S2P1, RP11-482L11.1, RP3-510O8.3,
MTND5P10, AKR1B10P2, PFN1P10, RP4-785G19.2, UBE2D3P1, FBXW4P1, ACTG1P17, RP11-30P6.1, API5P1, HNRNPA3P1, RP11-314A15.2, RP1-4G17.5, SETP3, RP11-252C24.2, HNRNPA3P2, HNRNPA1P46, EIF2S2P3, HNRNPA1P43, USP12PY, RP11-1217F2.1, HNRNPKP3, SRP72P1, CAP1P2, RP11-446E9.1, ACTN4P1,
CYCSP52, BIRC8, H3-5, RP11-54I5.1, NUCKS1P1, ANP32BP1, RP11-618N24.1, FAF2P1, SDHDP2, AC004854.5, RP11-367O10.1, EIF5P1, HNRNPH1P2, RPS4XP17, EIF1P4, RBM8B, GRK6P1, AC104131.1, DRC7, RP11-307I14.2, MAPRE1P1, CTD-2350C19.5, TUBB4BP7, NUS1P4, RP11-574M7.2,
MTHFD2P5, HNRNPA1P56, RP11-384B12.2, RPS7P6, RHBDF1P1, CTC-512J14.7, BRD7P5, RAB1C, ACTBL2, SMARCE1P3, RP11-28P17.3, PABPC1P10, HNRNPA1L3, RAB6D, SLC25A5P5, RPL18P13, RP3-486I3.4, GS1-590J6.2, RP11-543E8.2, BZW1P1, SEC14L4, RP11-676M6.1, TLK1P1, ADAMTSL2, FKBP1C,
POTEJ, RPS15AP25, AC002519.6, RP11-138H8.4, EEF1GP3, RPL36AP21, HNRNPA3P15, MYL6P2, RPS4XP10, AC005795.1, KRT8P45, RP11-305L7.5, RP11-815J4.5, RP13-313G19.2, DHX9P1, RP1-146I3.1, RPL34P33, RPL7P11, RP11-92C4.4, KRT8P5, OR7E162P, B3GNT2P1, RPS15AP9, RPL4P3, PGK1P2,
IPO7P2, WWP1P1, RPS4XP6, SLC25A5P8, PARP1P1, SUMO4, SNAP23P1, IPPKP1, GRAMD2A, EIF4A1P6, RP11-490K7.1, AC009502.1, COPS5P1, NPM1P43, RPS3AP22, AC139143.2, RP11-795H16.2, RP4-775C13.1, CTD-2313D3.1, CTA-714B7.4, RP11-512F24.1, RP4-803A2.1, ENSAP2, UBE2NL, ACTR3P3,
ALDH7A1P3, HNRNPA1P18, GAPDHP37, GAPDHP29, TUBB8P9, TAF1L, ACTG1P11, ACTG1P2, AC099535.4, CYLC2, SDC4P, RP11-296A18.5, RP11-417L14.1, TCEA1P3, TUBB1P1, RP11-137N23.1, RP11-344H11.5, SDAD1P2, ZNF90, NMD3P1, VDAC1P11, RP5-1158E12.2, GMFBP1, VDAC2P2, SOCS5P5,
H3P38, RPL12P21, RPSAP11, RPL21P13, RPLP0P11, HMGN2P40, RP11-429H5.1, EPN3, RP11-147K6.2, PPP1R2P5, SHC1P1, GNAI2P1, RPS4XP21, PRPF38AP1, CCT4P1, RP3-417G15.1, LA16C-3G11.7, VTI1BP1, RNF5P1, NPM1P46, AC016712.2, RPL10P1, LARP4P, BCAS2P2, THAP12P4,
RP11-241J12.3, BTBD10P1, PTBP1P, CDC42P5, AC006445.6, RPL17P20, PSMC1P11, BEGAIN, PKP4P1, AF131215.1, RP11-745I13.1, RPSAP28, TUBB8P8, RP3-406A7.1, RP11-364L4.1, RP11-452K20.1, RP11-214N15.5, FOXJ1, PHF2P2, RAD23BP2, CALM2P3, BTF3P7, ACTBP2, KB-1205A7.1, RP11-166J22.1
